GO term: calcitonin receptor activity
Species: Sus scrofa
Database: Gene Ontology annotations
Description: Combining with calcitonin and transmitting the signal across the membrane by activating an associated G-protein; promotes the exchange of GDP for GTP on the alpha subunit of a heterotrimeric G-protein complex.
Identifier: GO:0004948
Parent terms: is a calcitonin family receptor activity
Aspect: molecular function
Evidence codes: IDA direct assay; IEA electronic annotation

Genes annotated directly (2):
- CALCR (calcitonin receptor): enables, IDA PMID:7961748; IEA
- CALCRL (calcitonin receptor like receptor): enables, IEA
